Organism: Bos taurus
Source: Gene Ontology annotations
Aspect: biological process
Evidence codes: IEA electronic annotation

Genes annotated directly (1):
- SIRT1 (sirtuin 1): involved in, IEA

GO term: maintenance of nucleus location
Any process in which the nucleus is maintained in a specific location within a cell and prevented from moving elsewhere.
Identifier: GO:0051658
Synonyms: maintenance of cell nucleus location
Parent terms: is a nucleus localization; is a maintenance of organelle location
